Transcription factor: TBX21 (T-box transcription factor 21) (part 2 of 4)
Species: Homo sapiens
Database: TFLink, small- and large-scale evidence

Targets, continued:
EIF3G, EIF3H, EIF3I, EIF3J, EIF3K, EIF3L, EIF3M, EIF4A1, EIF4A2, EIF4A3, EIF4B, EIF4E, EIF4E2, EIF4E3, EIF4EBP2, EIF4EBP3, EIF4ENIF1, EIF4G1, EIF4G2, EIF4G3, EIF4H, EIF5, EIF5A, EIF5A2, EIF5B,
EIF6, EIPR1, ELAC1, ELAC2, ELAPOR1, ELAPOR2, ELAVL1, ELAVL3, ELF1, ELF2, ELF4, ELK1, ELK3, ELK4, ELL, ELL2, ELL3, ELMO1, ELMO2, ELMOD2, ELMOD3, ELOB, ELOC, ELOF1, ELOVL1,
ELOVL3, ELOVL5, ELOVL6, ELP1, ELP2, ELP3, ELP4, ELP5, ELP6, EMB, EMC1, EMC2, EMC3, EMC4, EMC6, EMC7, EMC8, EMC9, EMD, EME1, EME2, EMG1, EMID1, EMILIN2, EML2,
EML3, EML4, EML5, EML6, EMP1, EMP3, EMSY, EMX1, ENAM, ENC1, ENDOD1, ENDOG, ENGASE, ENHO, ENKD1, ENKUR, ENO1, ENO2, ENO3, ENO4, ENOPH1, ENOSF1, ENOX1, ENOX2, ENPP2,
ENPP3, ENPP4, ENSA, ENTPD2, ENTPD4, ENTPD5, ENTPD6, ENTPD7, ENTR1, ENTREP3, ENY2, EOGT, EOLA1, EOLA2, EOMES, EP300, EP400, EPAS1, EPB41, EPB41L2, EPB41L3, EPB41L4A, EPB41L4B, EPC1, EPC2,
EPDR1, EPG5, EPHA1, EPHA10, EPHA3, EPHA6, EPHB1, EPHB3, EPHB6, EPHX2, EPM2A, EPM2AIP1, EPN1, EPOP, EPOR, EPRS1, EPS15, EPS15L1, EPS8, EPS8L1, EPS8L2, EPSTI1, ERAL1, ERAP1, ERAP2,
ERBB2, ERBB3, ERBIN, ERC1, ERCC1, ERCC2, ERCC3, ERCC4, ERCC5, ERCC6, ERCC6L2, EREG, ERF, ERFL, ERG28, ERGIC1, ERGIC2, ERGIC3, ERH, ERI1, ERI2, ERI3, ERICH6, ERLEC1, ERLIN1,
ERLIN2, ERLN, ERMAP, ERMARD, ERMN, ERMP1, ERN1, ERO1A, ERO1B, ERP27, ERP29, ERP44, ERRFI1, ERV3-1, ERVK3-1, ESAM, ESCO1, ESCO2, ESD, ESF1, ESM1, ESPL1, ESPN, ESPNL, ESR2,
ESRP1, ESRRA, ESS2, ESYT1, ESYT2, ESYT3, ETAA1, ETF1, ETFA, ETFB, ETFBKMT, ETFDH, ETFRF1, ETHE1, ETNK1, ETS1, ETS2, ETV1, ETV2, ETV3, ETV5, ETV6, ETV7, EVA1C, EVI2A,
EVI2B, EVI5L, EVL, EWSR1, EXD1, EXD2, EXD3, EXO1, EXO5, EXOC2, EXOC3, EXOC3L1, EXOC4, EXOC5, EXOC6, EXOC7, EXOG, EXOSC1, EXOSC10, EXOSC2, EXOSC3, EXOSC4, EXOSC5, EXOSC6, EXOSC7,
EXOSC8, EXOSC9, EXPH5, EXT1, EXTL1, EXTL2, EXTL3, EYA3, EZH1, EZH2, EZR, F11R, F12, F2R, F2RL3, F3, F5, F8, FAABTP, FAAH2, FAAP100, FAAP20, FAAP24, FABP5, FADD,
FADS1, FADS2, FADS3, FAF1, FAF2, FAH, FAHD1, FAHD2A, FAM107B, FAM110A, FAM111A, FAM111B, FAM114A1, FAM114A2, FAM117A, FAM117B, FAM120A, FAM120AOS, FAM120B, FAM124B, FAM131A, FAM131C, FAM133B, FAM135A, FAM13A,
FAM13B, FAM149B1, FAM156A, FAM161A, FAM162A, FAM167A, FAM168A, FAM168B, FAM170B, FAM171A1, FAM171A2, FAM174A, FAM174B, FAM174C, FAM177A1, FAM177B, FAM184A, FAM185A, FAM187A, FAM193A, FAM193B, FAM199X, FAM204A, FAM20B, FAM216A,
FAM217B, FAM218A, FAM219A, FAM220A, FAM221A, FAM222A, FAM222B, FAM227A, FAM227B, FAM228B, FAM229B, FAM234A, FAM241A, FAM241B, FAM32A, FAM3C, FAM43A, FAM47E, FAM50A, FAM50B, FAM53B, FAM53C, FAM76A, FAM76B, FAM78B,
FAM81A, FAM81B, FAM89B, FAM8A1, FAM91A1, FAM9B, FAM9C, FAN1, FANCA, FANCC, FANCF, FANCG, FANCI, FANCM, FANK1, FAR1, FAR2, FARP2, FARS2, FARSA, FARSB, FAS, FASLG, FASN, FASTK,
FASTKD1, FASTKD2, FASTKD3, FASTKD4, FASTKD5, FAU, FAXC, FBF1, FBL, FBLN1, FBLN5, FBRS, FBRSL1, FBXL12, FBXL13, FBXL14, FBXL17, FBXL19, FBXL2, FBXL20, FBXL5, FBXL8, FBXL9P, FBXO10, FBXO11,
FBXO15, FBXO16, FBXO17, FBXO21, FBXO22, FBXO24, FBXO25, FBXO27, FBXO28, FBXO3, FBXO31, FBXO32, FBXO33, FBXO34, FBXO36, FBXO38, FBXO4, FBXO41, FBXO42, FBXO43, FBXO45, FBXO46, FBXO48, FBXO5, FBXO6,
FBXO7, FBXO8, FBXO9, FBXW11, FBXW2, FBXW4, FBXW5, FBXW7, FBXW8, FBXW9, FCAMR, FCER2, FCF1, FCGRT, FCHO1, FCHO2, FCHSD1, FCHSD2, FCMR, FCRL2, FCRL3, FCRL4, FCRL5, FCRL6, FCRLA,
FCSK, FDFT1, FDPS, FDXACB1, FDXR, FEM1A, FEM1B, FEM1C, FEN1, FER, FERMT3, FERRY3, FES, FEZ2, FFAR2, FGD2, FGD3, FGD6, FGF11, FGF17, FGF7, FGF8, FGF9, FGFBP2, FGFR1,
FGFR1OP2, FGFR4, FGFRL1, FGGY, FGL2, FGR, FH, FHAD1, FHIP1A, FHIP1B, FHIP2A, FHIP2B, FHIT, FHL1, FHL2, FHOD1, FHOD3, FIBP, FICD, FIG4, FIGNL1, FILIP1, FILIP1L, FIP1L1, FIRRM,
FIS1, FITM2, FIZ1, FKBP10, FKBP11, FKBP14, FKBP15, FKBP1A, FKBP1B, FKBP2, FKBP3, FKBP4, FKBP5, FKBP7, FKBP8, FKBPL, FKTN, FLAD1, FLCN, FLI1, FLII, FLNA, FLNB, FLOT1, FLOT2,
FLT3LG, FLVCR1, FLVCR2, FLYWCH1, FMC1, FMN2, FMNL1, FMNL2, FMNL3, FMO4, FMO5, FMOD, FMR1, FN1, FNBP1, FNBP4, FNDC11, FNDC3A, FNDC3B, FNDC8, FNIP1, FNIP2, FNTA, FNTB, FOLR3,
FOS, FOSB, FOSL1, FOSL2, FOXA3, FOXJ1, FOXJ2, FOXJ3, FOXK1, FOXK2, FOXL2NB, FOXM1, FOXN2, FOXN3, FOXO1, FOXO3, FOXO4, FOXP1, FOXP3, FOXP4, FOXRED1, FOXRED2, FPGS, FPGT, FRA10AC1,
FRAS1, FRAT1, FRAT2, FRG1, FRK, FRMD4A, FRMD4B, FRMD6, FRMD8, FRMPD2, FRRS1, FRS2, FRS3, FRY, FRYL, FSAF1, FSBP, FSCN1, FSD1L, FSD2, FSIP1, FST, FSTL3, FTCD, FTH1,
FTL, FTO, FTSJ1, FUBP1, FUBP3, FUNDC1, FUNDC2, FURIN, FUS, FUT4, FUT7, FUT8, FUZ, FXN, FXR1, FXR2, FXYD1, FXYD2, FXYD5, FXYD6, FXYD7, FYB1, FYCO1, FYN, FYRD1,
FYTTD1, FZD1, FZD2, FZD3, FZD4, FZD7, FZD8, FZD9, FZR1, G0S2, G2E3, G3BP1, G3BP2, G6PC3, G6PD, GAA, GAB2, GAB3, GABARAP, GABARAPL1, GABARAPL2, GABBR1, GABPA, GABPB1, GABPB2,
GABRA4, GAD1, GADD45A, GADD45B, GADD45G, GADD45GIP1, GAK, GALC, GALE, GALK1, GALK2, GALM, GALNS, GALNT1, GALNT10, GALNT11, GALNT12, GALNT2, GALNT3, GALNT4, GALNT5, GALNT6, GALNT7, GALT, GAMT,
GAN, GANAB, GANC, GAPDH, GAPT, GAPVD1, GAR1, GAREM2, GARIN2, GARIN3, GARRE1, GARS1, GART, GAS1, GAS2, GAS2L1, GAS7, GASK1B, GATA3, GATAD1, GATAD2A, GATAD2B, GATB, GATC, GATD1,
GATM, GBA1, GBE1, GBF1, GBP2, GBP4, GBP6, GCA, GCC2, GCDH, GCFC2, GCG, GCH1, GCHFR, GCLC, GCLM, GCN1, GCNA, GCNT1, GCSAM, GCSH, GDA, GDAP1, GDAP2, GDE1,
GDF11, GDF15, GDF5, GDF9, GDI1, GDI2, GDPD1, GDPD5, GDPGP1, GEM, GEMIN2, GEMIN4, GEMIN5, GEMIN6, GEMIN7, GEMIN8, GEN1, GET1, GET3, GET4, GFI1, GFI1B, GFM1, GFM2, GFOD1,
GFOD2, GFUS, GGA1, GGA3, GGACT, GGCT, GGCX, GGH, GGNBP2, GGPS1, GGT1, GGT7, GH1, GHDC, GHITM, GHRL, GID4, GID8, GIGYF1, GIGYF2, GIMAP1, GIMAP1-GIMAP5, GIMAP2, GIMAP4, GIMAP5,
GIMAP6, GIMAP7, GIMAP8, GIN1, GINM1, GINS1, GINS2, GINS3, GINS4, GIPC1, GIPC2, GIPR, GIT1, GIT2, GJC3, GK, GK5, GKAP1, GLA, GLB1, GLB1L, GLB1L3, GLCCI1, GLCE, GLDC,
GLE1, GLG1, GLI1, GLI4, GLIPR1, GLIPR1L1, GLIPR2, GLIS2, GLMN, GLMP, GLO1, GLOD4, GLRA1, GLRX, GLRX2, GLRX3, GLRX5, GLS, GLS2, GLT8D1, GLT8D2, GLTP, GLUD1, GLUL, GLYR1,
GM2A, GMCL1, GMDS, GMEB1, GMEB2, GMFB, GMFG, GMIP, GMNN, GMPPA, GMPPB, GMPR, GMPR2, GMPS, GNA11, GNA12, GNA13, GNA15, GNAI2, GNAI3, GNAL, GNAQ, GNAS, GNAT1, GNAT2,
GNB1, GNB1L, GNB2, GNB4, GNE, GNG10, GNG12, GNG2, GNG5, GNG7, GNG8, GNGT2, GNL1, GNL2, GNL3, GNL3L, GNLY, GNPAT, GNPDA1, GNPDA2, GNPNAT1, GNPTAB, GNPTG, GNS, GOLGA1,
GOLGA2, GOLGA3, GOLGA4, GOLGA5, GOLGA7, GOLGA7B, GOLGA8A, GOLGA8B, GOLGA8M, GOLGB1, GOLM1, GOLM2, GOLPH3, GOLPH3L, GOLT1A, GOLT1B, GON4L, GON7, GOPC, GORAB, GORASP1, GORASP2, GOSR1, GOSR2, GOT2,
GPALPP1, GPAM, GPANK1, GPAT3, GPAT4, GPATCH11, GPATCH2, GPATCH2L, GPATCH3, GPATCH4, GPATCH8, GPBAR1, GPBP1, GPBP1L1, GPC1, GPC2, GPC5, GPCPD1, GPD1L, GPD2, GPHN, GPHRB, GPI, GPKOW, GPN1,
GPN2, GPN3, GPNMB, GPR101, GPR107, GPR108, GPR132, GPR137, GPR137C, GPR141, GPR146, GPR148, GPR15, GPR155, GPR156, GPR157, GPR15LG, GPR160, GPR162, GPR171, GPR174, GPR176, GPR18, GPR180, GPR183,
GPR19, GPR3, GPR33, GPR34, GPR35, GPR37, GPR55, GPR6, GPR63, GPR65, GPR82, GPR84, GPR85, GPR88, GPRASP1, GPRC5B, GPRIN1, GPRIN3, GPS1, GPS2, GPSM2, GPSM3, GPX1, GPX4, GPX5,
GRAMD1A, GRAMD1B, GRAMD1C, GRAMD2A, GRAMD2B, GRAP2, GRB2, GREM2, GRHL3, GRIFIN, GRIK4, GRIN3B, GRIPAP1, GRK2, GRK3, GRK4, GRK5, GRK6, GRM8, GRN, GRPEL1, GRPEL2, GRSF1, GRWD1, GSAP,
GSDMA, GSDMB, GSDMD, GSDME, GSE1, GSK3A, GSK3B, GSN, GSPT1, GSPT2, GSR, GSS, GSTA4, GSTCD, GSTK1, GSTM2, GSTM4, GSTO1, GSTO2, GSTP1, GSTZ1, GTF2A1, GTF2A2, GTF2B, GTF2E1,
GTF2F1, GTF2F2, GTF2H1, GTF2H2C, GTF2H3, GTF2H4, GTF2H5, GTF2I, GTF2IRD1, GTF3A, GTF3C1, GTF3C2, GTF3C3, GTF3C4, GTF3C5, GTPBP1, GTPBP10, GTPBP2, GTPBP3, GTPBP4, GTPBP6, GTPBP8, GTSE1, GTSF1L, GUCD1,
GUCY1A1, GUCY1B1, GUCY2D, GUF1, GUK1, GUSB, GVQW3, GXYLT1, GYG1, GYPC, GYS1, GZF1, GZMA, GZMB, GZMH, GZMK, GZMM, H1-0, H1-1, H1-10, H1-2, H1-3, H1-4, H1-5, H2AC11,
H2AC12, H2AC14, H2AC18, H2AC20, H2AC21, H2AC25, H2AC4, H2AC6, H2AC7, H2AJ, H2AX, H2AZ1, H2AZ2, H2BC11, H2BC12, H2BC13, H2BC14, H2BC15, H2BC17, H2BC18, H2BC21, H2BC26, H2BC3, H2BC4, H2BC5,
H2BC9, H3-3A, H3C1, H4C1, H6PD, HAAO, HACD2, HACD4, HACE1, HACL1, HADH, HADHA, HADHB, HAGH, HAL, HAPLN2, HAPLN3, HAPSTR1, HARBI1, HARS1, HARS2, HAS3, HASPIN, HAT1, HAUS1,
HAUS2, HAUS3, HAUS4, HAUS5, HAUS6, HAUS7, HAUS8, HAVCR1, HAVCR2, HAX1, HBEGF, HBP1, HBS1L, HCAR1, HCAR3, HCCS, HCFC1, HCFC1R1, HCFC2, HCK, HCLS1, HCN3, HCST, HDAC1, HDAC10,
HDAC11, HDAC2, HDAC3, HDAC4, HDAC5, HDAC6, HDAC7, HDAC8, HDAC9, HDDC2, HDDC3, HDGF, HDGFL2, HDGFL3, HDHD2, HDHD3, HDHD5, HDIP1, HDLBP, HEATR1, HEATR5A, HEATR5B, HEATR6, HEBP1, HEBP2,
HECA, HECTD1, HECTD2, HECTD3, HECTD4, HECW1, HECW2, HEG1, HELB, HELQ, HELZ, HELZ2, HEMGN, HEMK1, HENMT1, HEPACAM2, HEPH, HERC1, HERC3, HERC4, HERC5, HERC6, HERPUD1, HERPUD2, HES1,
HES4, HES7, HESX1, HEXB, HEXD, HEXIM1, HEXIM2, HEY2, HFE, HGFAC, HGH1, HGS, HGSNAT, HHATL, HHIP, HHLA2, HIBADH, HIBCH, HIC1, HID1, HIF1A, HIF1AN, HIGD1A, HIGD2A, HIGD2B,
HIKESHI, HILPDA, HINT1, HINT2, HINT3, HIP1, HIPK1, HIPK2, HIPK3, HIRA, HIRIP3, HIVEP1, HIVEP2, HIVEP3, HJURP, HJV, HK2, HLA-A, HLA-DMA, HLA-DMB, HLA-DOA, HLA-DPA1, HLA-DPB1, HLA-DQA1, HLA-DRA,
HLA-DRB1, HLA-F, HLCS, HLF, HLTF, HM13, HMBOX1, HMCES, HMG20A, HMG20B, HMGA1, HMGB1, HMGB2, HMGCL, HMGCR, HMGCS1, HMGN1, HMGN2, HMGN4, HMGN5, HMGXB3, HMGXB4, HMOX1, HMOX2, HMSD,
HNF1B, HNF4G, HNRNPA0, HNRNPA1, HNRNPA2B1, HNRNPA3, HNRNPAB, HNRNPC, HNRNPD, HNRNPDL, HNRNPF, HNRNPH1, HNRNPH2, HNRNPH3, HNRNPK, HNRNPL, HNRNPLL, HNRNPM, HNRNPR, HNRNPU, HNRNPUL1, HNRNPUL2, HNRNPUL2-BSCL2, HOMER1, HOMER2,
HOMER3, HOMEZ, HOOK1, HOOK2, HOPX, HORMAD2, HOXA1, HOXA6, HOXB2, HOXB3, HOXB5, HOXB7, HOXC10, HOXC4, HOXC5, HOXC6, HP1BP3, HPDL, HPF1, HPRT1, HPS1, HPS3, HPS4, HPS5, HPS6,
HPSE, HPX, HRAS, HRH2, HRH4, HROB, HS1BP3, HS2ST1, HS3ST3B1, HS6ST1, HSBP1, HSBP1L1, HSCB, HSD11B1, HSD11B1L, HSD17B1, HSD17B11, HSD17B12, HSD17B14, HSD17B4, HSD17B6, HSD17B7, HSD17B8, HSDL2, HSF2BP,
HSF4, HSFX3, HSH2D, HSP90AA1, HSP90AB1, HSP90B1, HSPA14, HSPA1A, HSPA1B, HSPA1L, HSPA2, HSPA4, HSPA4L, HSPA5, HSPA6, HSPA8, HSPA9, HSPB1, HSPB6, HSPB9, HSPBAP1, HSPBP1, HSPD1, HSPE1, HSPE1-MOB4,
HSPG2, HSPH1, HTATIP2, HTATSF1, HTD2, HTR1A, HTR5A, HTRA2, HTT, HUS1, HUWE1, HVCN1, HYAL2, HYCC1, HYCC2, HYI, HYKK, HYLS1, HYOU1, HYPK, IARS1, IARS2, IBA57, IBTK, ICA1L,
ICAM1, ICAM2, ICAM3, ICAM4, ICAM5, ICE1, ICE2, ICMT, ICOS, ID1, ID2, ID3, IDE, IDH1, IDH2, IDH3A, IDH3B, IDH3G, IDI1, IDNK, IDO1, IDS, IDUA, IER2, IER3,
IER3IP1, IER5, IER5L, IFFO1, IFFO2, IFI16, IFI27L1, IFI27L2, IFI30, IFI35, IFI44, IFI44L, IFI6, IFIH1, IFIT1, IFIT2, IFIT3, IFIT5, IFITM1, IFITM3, IFNA2, IFNAR1, IFNAR2, IFNG, IFNGR1,
IFNLR1, IFRD1, IFRD2, IFT122, IFT140, IFT172, IFT20, IFT25, IFT27, IFT38, IFT46, IFT52, IFT56, IFT57, IFT70B, IFT74, IFT80, IFT88, IGBP1, IGDCC4, IGF1, IGF1R, IGF2BP2, IGF2BP3, IGF2R,
IGFBP3, IGFBP6, IGFBP7, IGFLR1, IGFN1, IGHMBP2, IGHV1-18, IGHV1-3, IGHV1-45, IGHV3-13, IGHV3-16, IGHV3-23, IGHV6-1, IGKV2D-40, IGLJ5, IGLV1-51, IGLV2-8, IGLV3-19, IGLV3-25, IGLV3-9, IGLV4-69, IGLV5-37, IGLV6-57, IGLV8-61, IGLV9-49,
IGSF3, IGSF8, IGSF9B, IK, IKBIP, IKBKB, IKBKE, IKZF1, IKZF2, IKZF3, IKZF4, IKZF5, IL10, IL10RA, IL10RB, IL12A, IL12B, IL12RB1, IL12RB2, IL13, IL15, IL15RA, IL16, IL17C, IL17RA,
IL17RB, IL17RE, IL18R1, IL18RAP, IL19, IL1B, IL1R1, IL1R2, IL1RAP, IL2, IL21R, IL22RA2, IL23A, IL23R, IL27RA, IL2RA, IL2RB, IL2RG, IL3, IL32, IL3RA, IL4, IL40, IL4I1, IL4R,
IL5, IL5RA, IL6, IL6R, IL6ST, IL7, IL7R, IL9R, ILF2, ILF3, ILK, ILKAP, ILRUN, IMMP1L, IMMP2L, IMMT, IMP3, IMP4, IMPA1, IMPACT, IMPDH1, IMPDH2, INAFM1, INAFM2, INAVA,
INCA1, INCENP, ING1, ING2, ING3, ING4, ING5, INHBA, INHBE, INIP, INKA1, INKA2, INO80, INO80B, INO80B-WBP1, INO80C, INO80D, INO80E, INPP4A, INPP4B, INPP5A, INPP5B, INPP5D, INPP5E, INPP5F,
INPP5K, INPPL1, INSIG1, INSIG2, INSL6, INSR, INSYN2B, INTS1, INTS10, INTS12, INTS13, INTS14, INTS15, INTS2, INTS4, INTS5, INTS6, INTS6L, INTS7, INTS8, INTS9, INTU, INVS, IP6K1, IP6K2,
IPCEF1, IPMK, IPO11, IPO13, IPO4, IPO7, IPO8, IPO9, IPPK, IQCB1, IQCE, IQCF2, IQCH, IQGAP1, IQGAP2, IQSEC1, IQUB, IRAG2, IRAK1, IRAK1BP1, IRAK2, IRAK3, IRAK4, IREB2, IRF1,
IRF2, IRF2BP1, IRF2BP2, IRF2BPL, IRF3, IRF4, IRF5, IRF6, IRF7, IRF8, IRF9, IRGM, IRGQ, IRS2, IRX5, ISCA1, ISCA2, ISCU, ISG15, ISG20, ISG20L2, ISL2, ISLR2, ISM1, ISOC1,
IST1, ISX, ISY1, ITFG1, ITGA1, ITGA2B, ITGA3, ITGA4, ITGA5, ITGA6, ITGA7, ITGA9, ITGAE, ITGAL, ITGAM, ITGAV, ITGAX, ITGB1, ITGB1BP1, ITGB2, ITGB3, ITGB3BP, ITGB4, ITGB6, ITGB7,
ITGB8, ITK, ITLN2, ITM2A, ITM2C, ITPK1, ITPKB, ITPKC, ITPR1, ITPR2, ITPR3, ITPRID2, ITPRIP, ITPRIPL1, ITSN1, ITSN2, IVNS1ABP, IWS1, IZUMO1, IZUMO4, JADE1, JADE2, JAGN1, JAK1, JAK2,
JAK3, JAKMIP1, JAKMIP2, JAM2, JAML, JARID2, JCAD, JCHAIN, JDP2, JHY, JKAMP, JMJD1C, JMJD4, JMJD6, JMJD7, JMJD8, JMY, JOSD1, JOSD2, JPH2, JPT1, JPT2, JRK, JRKL, JSRP1,
JTB, JUN, JUNB, JUND, KANK1, KANSL1, KANSL1L, KANSL2, KANSL3, KANTR, KARS1, KAT14, KAT2A, KAT2B, KAT5, KAT6A, KAT6B, KAT7, KAT8, KATNAL2, KATNB1, KATNBL1, KAZALD1, KBTBD2, KBTBD4,
KBTBD6, KBTBD7, KBTBD8, KCMF1, KCNA2, KCNA3, KCNA6, KCNAB1, KCNAB2, KCNAB3, KCNB1, KCNC3, KCND1, KCND2, KCNG3, KCNH1, KCNH2, KCNH4, KCNH6, KCNIP2, KCNIP3, KCNJ10, KCNJ11, KCNJ2, KCNJ4,
KCNJ5-AS1, KCNK1, KCNK10, KCNK12, KCNK15, KCNK5, KCNK6, KCNMB1, KCNMB4, KCNN1, KCNN4, KCNQ2, KCNQ5, KCP, KCTD1, KCTD10, KCTD11, KCTD12, KCTD15, KCTD16, KCTD17, KCTD18, KCTD2, KCTD20, KCTD21,
KCTD3, KCTD5, KCTD6, KCTD7, KCTD9, KDELR1, KDELR2, KDELR3, KDM1A, KDM1B, KDM2A, KDM2B, KDM3A, KDM3B, KDM4A, KDM4B, KDM4C, KDM4D, KDM5A, KDM5B, KDM5C, KDM5D, KDM6A, KDM6B, KDM7A,
KDM8, KDSR, KEAP1, KEL, KGD4, KHDC4, KHDRBS1, KHK, KHNYN, KHSRP, KIAA0040, KIAA0232, KIAA0319, KIAA0319L, KIAA0513, KIAA0586, KIAA0753, KIAA0825, KIAA0930, KIAA1143, KIAA1191, KIAA1217, KIAA1328, KIAA1549, KIAA1586,
KIAA1614, KIAA1671, KIAA1958, KIAA2013, KICS2, KIDINS220, KIF11, KIF13B, KIF14, KIF15, KIF16B, KIF17, KIF18A, KIF18B, KIF19, KIF1B, KIF1C, KIF20A, KIF20B, KIF21A, KIF21B, KIF22, KIF26B, KIF27, KIF2A,
KIF2C, KIF3A, KIF3B, KIF4A, KIF5B, KIF5C, KIF9, KIFAP3, KIFBP, KIFC1, KIFC2, KIFC3, KIN, KIR2DL4, KIR3DX1, KISS1R, KIZ, KLC1, KLC2, KLC4, KLF10, KLF11, KLF13, KLF16, KLF2,
KLF3, KLF5, KLF6, KLF7, KLF8, KLF9, KLHDC1, KLHDC10, KLHDC2, KLHDC3, KLHDC4, KLHDC8A, KLHDC8B, KLHDC9, KLHL11, KLHL12, KLHL17, KLHL18, KLHL2, KLHL20, KLHL21, KLHL22, KLHL23, KLHL24, KLHL25,
KLHL26, KLHL27, KLHL28, KLHL29, KLHL3, KLHL32, KLHL36, KLHL5, KLHL6, KLHL7, KLHL8, KLHL9, KLK1, KLK15, KLK2, KLLN, KLRB1, KLRD1, KLRF1, KLRG1, KLRK1, KMO, KMT2A, KMT2B, KMT2C,
KMT2D, KMT2E, KMT5A, KMT5B, KMT5C, KNL1, KNSTRN, KNTC1, KPNA1, KPNA2, KPNA3, KPNA4, KPNA5, KPNA6, KPNB1, KPTN, KRABD2, KRABD3, KRABD4, KRAS, KRCC1, KRI1, KRIT1, KRR1, KRT10,
KRT10-AS1, KRT24, KRT28, KRT7, KRT8, KRT85, KRTAP10-9, KRTAP12-3, KRTAP2-1, KRTAP21-3, KRTAP5-5, KRTCAP2, KSR1, KTI12, KXD1, KY, KYAT1, KYAT3, KYNU, L3HYPDH, L3MBTL1, L3MBTL2, L3MBTL3, LACC1, LACTB,
LACTB2, LAG3, LAGE3, LAIR1, LAIR2, LAMA2, LAMA3, LAMA5, LAMB3, LAMC1, LAMP1, LAMTOR1, LAMTOR2, LAMTOR3, LAMTOR4, LAMTOR5, LANCL1, LANCL2, LAP3, LAPTM4A, LAPTM4B, LAPTM5, LARGE1, LARP1, LARP4,
LARP4B, LARP7, LARS1, LARS2, LAS1L, LASP1, LASP1NB, LAT, LAT2, LATS1, LATS2, LAX1, LAYN, LBH, LBHD1, LBR, LCK, LCLAT1, LCMT1, LCMT2, LCN15, LCN8, LCOR, LCORL, LCP1,
LCP2, LDAH, LDB1, LDB2, LDHA, LDHB, LDLR, LDLRAD4, LDLRAP1, LEF1, LEFTY2, LEMD1, LEMD2, LEMD3, LENG1, LENG8, LEO1, LEPR, LEPROT, LEPROTL1, LETM1, LETM2, LETMD1, LFNG, LGALS1,
LGALS2, LGALS8, LGALS9, LGALS9C, LGALSL, LGMN, LHCGR, LHFPL2, LHFPL5, LHFPL6, LHPP, LHX9, LIAT1, LIG1, LIG3, LIG4, LILRB1, LILRB3, LIMA1, LIMCH1, LIMD1, LIMD2, LIME1, LIMK1, LIMK2,
LIMS1, LIN37, LIN52, LIN54, LIN7B, LIN7C, LIN9, LINC02694, LINC02898, LINC02914, LINC03040, LINGO1, LINS1, LIPA, LIPC, LIPE, LIPH, LIPT1, LIPT2, LITAF, LIX1, LIX1L, LLGL1, LLGL2, LLPH,
LMAN1L, LMAN2, LMAN2L, LMBR1, LMBR1L, LMBRD1, LMBRD2, LMF1, LMF2, LMLN, LMNA, LMNB1, LMNB2, LMNTD2, LMO1, LMO2, LMO3, LMO4, LMO7DN, LMTK2, LMTK3, LNP1, LNPEP, LNPK, LNX1,
LNX2, LOC102724159, LOC112694756, LOC440313, LOC730098, LONP1, LONP2, LONRF1, LONRF3, LOXL3, LPAR1, LPAR5, LPAR6, LPCAT1, LPCAT3, LPCAT4, LPGAT1, LPIN1, LPIN2, LPIN3, LPP, LPXN, LRATD2, LRBA, LRCH1,
LRCH3, LRCH4, LRFN2, LRFN4, LRG1, LRIF1, LRIG1, LRIG2, LRIG3, LRP1, LRP10, LRP11, LRP12, LRP2BP, LRP3, LRP4, LRP5L, LRP6, LRPAP1, LRPPRC, LRR1, LRRC1, LRRC14, LRRC2, LRRC23,
LRRC24, LRRC25, LRRC27, LRRC28, LRRC32, LRRC34, LRRC36, LRRC37A3, LRRC37B, LRRC3C, LRRC4, LRRC40, LRRC41, LRRC42, LRRC43, LRRC45, LRRC46, LRRC47, LRRC56, LRRC57, LRRC58, LRRC59, LRRC61, LRRC63, LRRC70,
LRRC8A, LRRC8B, LRRC8C, LRRC8D, LRRCC1, LRRD1, LRRFIP1, LRRFIP2, LRRIQ3, LRRN3, LRSAM1, LRTOMT, LRWD1, LSG1, LSM1, LSM10, LSM11, LSM14A, LSM14B, LSM2, LSM3, LSM4, LSM5, LSM6, LSM7,
LSM8, LSP1, LSR, LSS, LST1, LTA, LTA4H, LTAP1, LTB, LTB4R, LTBP1, LTBP2, LTBP3, LTBP4, LTC4S, LTF, LTN1, LTO1, LUC7L, LUC7L2, LUC7L3, LUZP1, LY6E, LY75, LY86,
LY9, LY96, LYAR, LYL1, LYN, LYPD5, LYPLA1, LYPLA2, LYPLAL1, LYRM1, LYRM2, LYRM4, LYRM7, LYRM9, LYSET, LYSMD1, LYSMD3, LYSMD4, LYST, LZIC, LZTFL1, LZTR1, LZTS2, LZTS3, M6PR,
MAB21L3, MACC1, MACF1, MACO1, MACROD1, MACROH2A1, MAD1L1, MAD2L1, MAD2L1BP, MAD2L2, MADCAM1, MADD, MAEA, MAF, MAF1, MAFF, MAFK, MAGED1, MAGED2, MAGEF1, MAGEH1, MAGI3, MAGIX, MAGOH, MAGOHB,
MAGT1, MAIP1, MAK, MAK16, MAL2, MALSU1, MALT1, MAMDC4, MAML1, MAML2, MAML3, MAMLD1, MAMSTR, MAN1A1, MAN1A2, MAN1B1, MAN2A1, MAN2A2, MAN2C1, MANBA, MANBAL, MANEA, MANEAL, MANF, MANSC1,
MANSC4, MAOA, MAP1A, MAP1LC3A, MAP1LC3B, MAP1S, MAP2, MAP2K1, MAP2K2, MAP2K3, MAP2K4, MAP2K5, MAP2K6, MAP3K1, MAP3K10, MAP3K11, MAP3K12, MAP3K13, MAP3K14, MAP3K2, MAP3K20, MAP3K21, MAP3K3, MAP3K4, MAP3K5,
MAP3K6, MAP3K7, MAP3K7CL, MAP3K8, MAP3K9, MAP4, MAP4K1, MAP4K2, MAP4K3, MAP4K4, MAP4K5, MAP7, MAP7D1, MAP7D3, MAP9, MAPDA, MAPK1, MAPK10, MAPK11, MAPK14, MAPK1IP1L, MAPK3, MAPK6, MAPK7, MAPK8,
MAPK8IP2, MAPK8IP3, MAPK9, MAPKAP1, MAPKAPK3, MAPKAPK5, MAPKBP1, MAPRE2, MAPT, MARCHF2, MARCHF3, MARCHF4, MARCHF5, MARCHF6, MARCHF7, MARCHF8, MARCHF9, MARCKS, MARCKSL1, MARF1, MARK2, MARK3, MARK4, MARS1, MARS2,
MAS1, MASP2, MAST1, MAST2, MAST3, MAST4, MASTL, MAT2A, MAT2B, MATCAP2, MATK, MATN1, MATR3, MAU2, MAX, MAZ, MB21D2, MBD2, MBD3, MBD3L1, MBD4, MBD5, MBD6, MBIP, MBLAC1,
MBLAC2, MBNL1, MBNL2, MBNL3, MBOAT1, MBOAT2, MBOAT7, MBP, MBTD1, MBTPS1, MBTPS2, MC1R, MC5R, MCAM, MCAT, MCC, MCCC1, MCCC2, MCEE, MCF2L, MCF2L2, MCFD2, MCIDAS, MCL1, MCM10,
MCM2, MCM3, MCM3AP, MCM4, MCM5, MCM6, MCM7, MCM8, MCM9, MCMBP, MCOLN1, MCOLN2, MCPH1, MCRIP1, MCRIP2, MCRS1, MCTP1, MCTP2, MCTS1, MCU, MCUB, MCUR1, MDC1, MDFIC, MDH1,
MDH1B, MDH2, MDK, MDM2, MDM4, MDN1, MDP1, ME2, MEA1, MEAK7, MECR, MED1, MED10, MED11, MED12, MED12L, MED13, MED13L, MED14, MED15, MED16, MED17, MED18, MED19, MED20,
MED21, MED22, MED23, MED24, MED26, MED27, MED28, MED29, MED30, MED31, MED4, MED6, MED7, MED8, MED9, MEF2A, MEF2B, MEF2C, MEF2D, MEGF8, MEGF9, MEI1, MEIS2, MELK, MELTF,
MEMO1, MEOX1, MEPCE, MESD, METAP1, METAP1D, METAP2, METRNL, METTL13, METTL14, METTL15, METTL16, METTL17, METTL18, METTL21A, METTL23, METTL25, METTL25B, METTL26, METTL27, METTL2A, METTL2B, METTL3, METTL4, METTL5,
METTL6, METTL8, METTL9, MEX3A, MEX3B, MEX3C, MEX3D, MFAP1, MFAP3, MFAP3L, MFF, MFGE8, MFHAS1, MFN1, MFN2, MFNG, MFSD1, MFSD11, MFSD12, MFSD8, MGAT1, MGAT2, MGAT3, MGAT4A, MGAT4B,
MGAT5, MGAT5B, MGLL, MGME1, MGMT, MGP, MGRN1, MGST2, MGST3, MIA2, MIA3, MIB1, MICAL1, MICAL2, MICAL3, MICALL1, MICALL2, MICB, MICOS10, MICOS10-NBL1, MICOS13, MICU1, MICU2, MID1IP1, MIDEAS,
MIDN, MIEF1, MIEF2, MIEN1, MIER1, MIER2, MIER3, MIF, MIF4GD, MIGA1, MIGA2, MIIP, MIMS1, MINDY1, MINDY2, MINDY3, MINK1, MINPP1, MIPEP, MIR9-1HG, MIS12, MIS18A, MIS18BP1, MISFA, MISO1,
MISP3, MITD1, MIX23, MKI67, MKKS, MKLN1, MKNK1, MKNK2, MKRN1, MKRN2, MKRN2OS, MKRN3, MKS1, MKX, MLEC, MLF2, MLH1, MLKL, MLLT1, MLLT10, MLLT11, MLLT3, MLLT6, MLST8, MLXIP,
MLYCD, MMAB, MMACHC, MMADHC, MMD, MMP11, MMP20, MMP23B, MMP24OS, MMP25, MMP7, MMRN1, MMRN2, MMS22L, MMUT, MNAT1, MND1, MNDA, MNMIP1, MNT, MNX1, MOAP1, MOB1A, MOB1B, MOB3A,
MOB3B, MOB3C, MOB4, MOCS3, MOG, MOGAT2, MOGS, MON1A, MON1B, MON2, MORC2, MORC3, MORC4, MORF4L1, MORF4L2, MORN1, MORN2, MORN4, MORN5, MOSPD1, MOSPD2, MOSPD3, MOV10L1, MPC1, MPC2,
MPDU1, MPEG1, MPG, MPHOSPH10, MPHOSPH6, MPHOSPH8, MPHOSPH9, MPLKIP, MPND, MPP2, MPP3, MPP7, MPPE1, MPRIP, MPST, MPV17, MPV17L2, MPZL1, MPZL3, MRE11, MREG, MRFAP1, MRFAP1L1, MRGBP, MRGPRX2,
MRI1, MRM1, MRM2, MRM3, MRNIP, MRO, MROH1, MRPL1, MRPL10, MRPL11, MRPL12, MRPL13, MRPL15, MRPL16, MRPL17, MRPL18, MRPL19, MRPL2, MRPL20, MRPL21, MRPL22, MRPL24, MRPL27, MRPL28, MRPL3,
MRPL30, MRPL32, MRPL33, MRPL34, MRPL35, MRPL36, MRPL37, MRPL38, MRPL39, MRPL4, MRPL40, MRPL41, MRPL42, MRPL43, MRPL44, MRPL45, MRPL46, MRPL47, MRPL48, MRPL49, MRPL50, MRPL51, MRPL52, MRPL53, MRPL54,
MRPL55, MRPL57, MRPL58, MRPL9, MRPS10, MRPS11, MRPS12, MRPS14, MRPS15, MRPS16, MRPS17, MRPS18A, MRPS18B, MRPS18C, MRPS2, MRPS21, MRPS22, MRPS23, MRPS24, MRPS25, MRPS26, MRPS27, MRPS28, MRPS30, MRPS31,
MRPS33, MRPS34, MRPS35, MRPS6, MRPS7, MRPS9, MRRF, MRTFA, MRTFB, MRTO4, MS4A1, MS4A14, MS4A6A, MS4A7, MSANTD2, MSANTD4, MSC, MSGN1, MSH2, MSH3, MSH5, MSH6, MSI2, MSL1, MSL2,
MSL3, MSMO1, MSMP, MSN, MSRA, MSRB1, MSRB2, MSS51, MST1, MST1R, MSTO1, MT1E, MT1M, MT1X, MT2A, MTA2, MTA3, MTAP, MTBP, MTCH1, MTCH2, MTCL2, MTDH, MTERF1, MTERF2,
MTERF3, MTERF4, MTF1, MTF2, MTFP1, MTFR1, MTFR1L, MTFR2, MTG1, MTG2, MTHFD1L, MTHFD2, MTHFD2L, MTHFR, MTHFS, MTIF2, MTIF3, MTLN, MTM1, MTMR10, MTMR12, MTMR14, MTMR3, MTMR4, MTMR8,
MTMR9, MTNAP1, MTOR, MTPN, MTR, MTRES1, MTREX, MTRF1, MTRF1L, MTRFR, MTRR, MTSS1, MTTP, MTUS1, MTUS2, MTX1, MTX3, MUC1, MUC13, MUC15, MUC17, MUCL1, MUL1, MUS81, MUTYH
